Organism: Homo sapiens
Source: MSigDB 2026.2.Hs, GO biological process

Members (11):
- AZU1 (azurocidin 1)
- CDK5R1 (cyclin dependent kinase 5 regulatory subunit 1)
- CIITA (class II major histocompatibility complex transactivator)
- IFNG (interferon gamma)
- IL4 (interleukin 4)
- JAK2 (Janus kinase 2)
- RFX5 (regulatory factor X5)
- RFXANK (regulatory factor X associated ankyrin containing protein)
- RFXAP (regulatory factor X associated protein)
- SIRT1 (sirtuin 1)
- XBP1 (X-box binding protein 1)

Set: GOBP_POSITIVE_REGULATION_OF_MHC_CLASS_II_BIOSYNTHETIC_PROCESS
positive regulation of MHC class II biosynthetic process
Exact source: GO:0045348
